Gene set: PHC2
Species: Homo sapiens
Database: Harmonizome dataset Pathway Commons Protein-Protein Interactions
Description: polyhomeotic homolog 2 (Drosophila). In Drosophila melanogaster, the 'Polycomb' group (PcG) of genes are part of a cellular memory system that is responsible for the stable inheritance of gene activity. PcG proteins form a large multimeric, chromatin-associated protein complex. The protein encoded by this gene has homology to the Drosophila PcG protein 'polyhomeotic' (Ph) and is known to heterodimerize with EDR1 and colocalize with BMI1 in interphase nuclei of human cells. The specific function in human cells has not yet been determined. Two transcript variants encoding different isoforms have been found for this gene. [provided by RefSeq, Jul 2008] (NCBI Entrez Gene Database, 1912)
Link: http://www.ncbi.nlm.nih.gov/gene/1912
Set type: interacting protein
Association: protein-protein associations from low-throughput or high-throughput protein-protein interaction data
Measurement: association by data aggregation

Genes (192):
MCRS1, BSDC1, GTF2I, FHL3, SAXO6, CRKL, ERCC6L2, USP7, ILF3, UBE2O, RING1, HECTD1, CCDC158, DCAF12L2, EED, LAS1L, MAPK6, BYSL, PARP12, YWHAZ, BMI1, ELP4, DACT1, RTL9, KRR1,
L3MBTL3, CSNK2A2, NUCLEOLIN, MAPK14, SFN, HLF, UBC, IGF2BP1, KHDRBS2, PCGF2, TSR1, MAPKAPK3, DCAF6, H1-1, H3-4, MCM2, IGF2BP2, BPTF, H4C6, PPP1R3A, LTV1, YWHAB, STAMBPL1, PHC3, RYBP,
KHDRBS1, NOA1, YTHDC2, ZMYM4, YWHAQ, RUVBL2, PPAN, SPAG9, ALYREF, GRB2, CHD7, ANKRD26, RACK1, RAD17, CENPF, CENPE, BRWD1, NUMA1, YWHAE, AFG3L2, ESCO2, RPL7, CBX6, SCMH1, FER,
TMEM70, SCML1, LMO3, CEP350, MKI67, LMO2, ZNF546, AHDC1, TRANK1, BCLAF1, CHAMP1, PCGF3, ULK2, DCAF7, CHAF1A, GFI1B, H2BC1, ZNF33A, KNL1, SLC25A5, GNL3, CBX4, USP11, H2BC3, TAB1,
HMGN5, ILF2, CSNK2B, PABPC1, WDHD1, CEP135, MAPKAPK2, H1-10, DFFB, NOP2, PSME3, TPR, HSPA5, LIG3, SMG1, YBX1, SPECC1, ERCC6, MOV10, CBX8, SRBD1, PDCD11, DIS3L2, NFIL3, ESF1,
PUM3, UBR1, SCML2, RNF17, KDM3A, SIAH1, CBX7, USP20, YWHAG, MYCBP2, SMARCA5, SETD2, SMC3, IGF2BP3, STAU1, SSB, CSNK2A1, H1-2, H2AC4, ZNF717, ZCCHC3, DIMT1, ASAP1, YBX3, PCGF5,
H2BC7, PARP1, OGA, PKHD1L1, HDAC2, ZKSCAN7, UBE4A, SOX2, KIF20B, PCGF6, EP300, NCOR2, PCGF1, DNMT1, SFMBT1, H1-4, HSPA1B, YWHAH, DGKZ, RNF213, ENKD1, HECW2, YAF2, MAPK11, TOPAZ1,
CBX2, PHC1, GTPBP4, DRG1, RNASEL, FBL, NCK1, NPM1, NBN, RNF2, KRI1, ZNF33B, ZFR, KDM1A, SP1, PLK1, UBA52
